positive regulation of vascular permeability
Rattus norvegicus, Gene Ontology annotations

Any process that increases the extent to which blood vessels can be pervaded by fluid.

Identifier: GO:0043117
Synonyms: up regulation of vascular permeability; up-regulation of vascular permeability; upregulation of vascular permeability
Parent terms: is a regulation of vascular permeability
Child terms with annotated genes: positive regulation of transport across blood-brain barrier (1); positive regulation of blood-brain barrier permeability (4)
Aspect: biological process
Evidence codes: IDA direct assay; IEA electronic annotation; IMP mutant phenotype; ISO sequence orthology; ISS sequence or structural similarity

Genes annotated directly (20):
- Bmp6 (bone morphogenetic protein 6): involved in, IEA; ISO
- Capn1 (calpain 1): involved in, IMP PMID:21415394
- Ccl4 (C-C motif chemokine ligand 4): involved in, IDA PMID:10679105
- Cxcr2 (C-X-C motif chemokine receptor 2): involved in, IMP PMID:19255141
- Ehf (ets homologous factor): involved in, IMP PMID:41714891
- Fgfbp3 (fibroblast growth factor binding protein 3): acts upstream of or within, ISO
- Flt1 (Fms related receptor tyrosine kinase 1): involved in, ISO
- Il18 (interleukin 18): involved in, IMP PMID:11739527
- Pde2a (phosphodiesterase 2A): involved in, ISS; ISO
- Pde3a (phosphodiesterase 3A): involved in, IEA; ISO
- Ptp4a3 (protein tyrosine phosphatase 4A3): acts upstream of or within, ISO
- Sell (selectin L): involved in, IMP PMID:1717513
- Spry1 (sprouty RTK signaling antagonist 1): involved in, IMP PMID:41714891
- Tacr1 (tachykinin receptor 1): involved in, IMP PMID:18326823
- Tacr2 (tachykinin receptor 2): involved in, IMP PMID:9374705
- Tgfb1 (transforming growth factor, beta 1): involved in, IEA; ISO
- Trpv4 (transient receptor potential cation channel, subfamily V, member 4): involved in, IMP PMID:23136043; IEA; ISO
- Ucn (urocortin): involved in, IDA PMID:19819946
- Vegfa (vascular endothelial growth factor A): acts upstream of or within, ISO | involved in, IMP PMID:16793871; IEA; ISO
- Zg16b (zymogen granule protein 16B): involved in, ISO

Shown not to apply (1):
- Vegfb (vascular endothelial growth factor B): involved in, ISO

Further genes annotated to more specific terms (5):
- Angpt1 (angiopoietin 1)
- Apoe (apolipoprotein E)
- Ocln (occludin)
- Tjp1 (tight junction protein 1)
- Tjp2 (tight junction protein 2)
